# SHOX (SHOX homeobox)

Organism: Homo sapiens
Source: ChEA3 tissue library, prostate
Content: genes co-expressed with the factor in samples of this tissue

Co-expressed genes (300):
NEUROD1, NEUROD2, GDPGP1, LCMT2, TNFSF13B, KCNJ15, LRRC69, KCNJ2, SOX11, ZC3H8, MLLT3, BTBD7P1, CNNM2, RP11-38O23.4, RRP15, GMFB, RP4-569D19.5, SLITRK4, PLEKHA3, NCALD, FAM184B, UBE2W, ZNF419, LMOD3, KCNJ3,
RPSAP48, ATAD3C, TTC28, PRRG3, DOCK7, RP11-44M6.3, RNF168, HEPACAM, PCDHGA10, FAABTP, PAQR8, NPM1P40, MOG, SINHCAFP3, FLVCR1, S1PR2, USP8, WIPF2, HNRNPA1P54, FBXL18, CEBPZOS, NEGR1, YIPF4, CADM1, BTN3A2,
BICC1, PSG2, PLCE1, PPARA, LRAT, RNF24, RIPOR2, TNPO1, TPH1, RAB12, PHACTR1, SLC13A5, ME2, GPM6A, SKIL, ZNF397, HYCC1, FOXP1, SSTR2, ZNG1C, CNOT6L, STRIP2, PARD6B, CTD-2062F14.2, NDUFV3,
KIN, ZNF302, RP11-157L3.11, AC092933.4, MAFF, ANKRD54, DNASE1, ZNF121, RP11-325O24.5, RO60, GPR82, MSX1, CD47, AP1M1, MARVELD2, ZNF26, GPR85, FAM180B, NABP1, FGF23, CXCL14, B3GAT2, SLITRK5, ABL2, RPS6KA6,
PCDHB1, KLLN, CHST5, TRIM13, OXA1L, NEDD9, CTD-2026D20.3, BMPR1B, SLC25A48, SLC2A11, RP11-583F2.1, RAD54L2, RP11-44D5.1, MAVS, ZNF791, PRXL2C, MYO10, ZNF788P, TRIM72, SLC15A1, AC073065.3, SP100, IDH2, PPIAL4G, AC008686.1,
MTHFD2P1, NEK5, ZNF674, CELF4, PDGFA, HMGN1P14, CD226, RP11-354K4.1, RP11-113I24.1, PIPSL, SGK3, POLR1G, DNMT3A, ITFG2, TRMT9B, ZNF829, PPM1N, FAM124A, RP11-24B13.2, RP11-737O24.3, PURA, LYPD5, RP11-93O17.2, EI24, MTND2P2,
ZG16, ZNF546, FAAP24, C5orf63, ZNF766, PTGIR, DPP6, C2orf81, IKZF3, PAQR7, GOLM2, ARID3A, MTND4P30, CELF5, RNASEH2B, NQO2, FGF8, RPGRIP1, DDX25, YAF2, STAG3L2, CTC-479C5.12, RP1-296G17.3, NSRP1, TRMT10B,
ABHD1, RRP8, AC111200.2, CPEB3, CRPPA, ZNF66, RP5-1052M9.1, RPS3AP46, ZNF570, PCDH9, MTCO1P25, ZNF688, HOATZ, SLC28A2, AL354828.1, PPIL6, ZNF273, ZNF257, PGBD4, SLC5A2, ZNF556, COX6CP6, NR1I3, CCL22, KCTD19,
SPDYE7P, SYT14, SNRNP35, AC083899.1, CENATAC, ZNF90, GRK4, SHC1P2, SLA2, LIN52, STOML1, CSTL1, BCAS4, ZNF70, SREK1, RP11-12A20.7, AIPL1, RP4-701O16.5, CRYBB2P1, PSMD10P2, MGC2752, RP11-315D16.2, RPL21P122, EFNA5, MED28,
RPL23AP57, RP11-290O12.1, LRRC19, SUN3, GBP1P1, GABBR2, RP11-43P5.1, RPL13AP6, THOC2, RP11-10G12.2, CCNB3P1, FAM221B, PTGDR2, BRICD5, DNAJC17, RP11-734E19.1, RP11-90O23.1, AC009967.3, SRPK2P1, RMND5B, CCL15, RP11-130L8.3, SIX3, ZNF713, NUPR1,
MYL10, NIFKP4, RPL5P9, ARID4B, RP11-692M12.5, GS1-309P15.4, FAM9C, AC004953.1, PHKG1, DLEC1, FOXL2NB, RP11-480O10.2, RP4-785G19.2, PDE11A, FOXH1, MOBP, RP11-345J4.5, MTND1P32, ZNF90P3, RP11-23E10.4, RP11-804M7.1, SLC60A2P1, SRP72P2, PRR23C, QTGAL,
ZNF567, ZNF385C, MESD, RP5-928E24.4, RPL5P24, CCR4, LRTOMT, GPR155, FAM133DP, HMGB1P1, AC091492.2, FAM227B, LYPD4, SCYL3, AC141586.5, PRR19, TBCAP3, MS4A2, STMND1, ANKRD19P, COA8, YWHAEP1, RPL12P12, ZFP82, ZNF660
